Organism: Homo sapiens
Source: Harmonizome dataset HMDB Metabolites of Enzymes
Set type: metabolite
Association: protein-metabolite associations by manual literature curation
Measurement: association by literature curation

Genes (34):
APOA1, APOA4, APOA5, APOB, APOC3, APOE, CD36, CEL, CES1, CETP, CPT1A, CPT1B, CPT2, DGAT1, DGAT2, LIPA, LIPC, LIPE, LIPF, LIPG, LPL, MGLL, MOGAT1, MOGAT2, MOGAT3,
MTTP, P4HB, PLB1, PNLIP, PNLIPRP1, PNLIPRP2, PNPLA3, PNPLA4, SLC27A1

Gene list: TG(22:0/20:1(11Z)/18:1(11Z))
Link: http://www.hmdb.ca/metabolites/HMDB46535
